# Positive Regulation of Cellular Component Organization (GO:0051130)

Organism: Homo sapiens
Source: Enrichr library GO Biological Process 2026
Set type: genes annotated to a Gene Ontology biological process
Resource: http://www.geneontology.org/

Genes (105):
- ABCB4 (ATP binding cassette subfamily B member 4)
- ABCB7 (ATP binding cassette subfamily B member 7)
- ADD1 (adducin 1)
- AHNAK (AHNAK nucleoprotein)
- AJUBA (ajuba LIM protein)
- ANAPC2 (anaphase promoting complex subunit 2)
- ANXA2 (annexin A2)
- APOA5 (apolipoprotein A5)
- APOC2 (apolipoprotein C2)
- APOE (apolipoprotein E)
- AR (androgen receptor)
- ASAP1 (ArfGAP with SH3 domain, ankyrin repeat and PH domain 1)
- ATP10A (ATPase phospholipid transporting 10A (putative))
- BAK1 (BCL2 antagonist/killer 1)
- BAX (BCL2 associated X, apoptosis regulator)
- BBC3 (BCL2 binding component 3)
- BCL2L11 (BCL2 like 11)
- BID (BH3 interacting domain death agonist)
- BIK (BCL2 interacting killer)
- BMF (Bcl2 modifying factor)
- BMP7 (bone morphogenetic protein 7)
- BNIP3 (BCL2 interacting protein 3)
- BRK1 (BRICK1 subunit of SCAR/WAVE actin nucleating complex)
- CALY (calcyon neuron specific vesicular protein)
- CAMK1 (calcium/calmodulin dependent protein kinase I)
- CAMK2B (calcium/calmodulin dependent protein kinase II beta)
- CBLL1 (Cbl proto-oncogene like 1)
- CCL19 (C-C motif chemokine ligand 19)
- CD151 (CD151 molecule (Raph blood group))
- CDC20 (cell division cycle 20)
- CDC42EP2 (CDC42 effector protein 2)
- CDC50A (cell division cycle 50 P4-ATPase accessory subunit A)
- CDH5 (cadherin 5)
- CLEC7A (C-type lectin domain containing 7A)
- CLIP3 (CAP-Gly domain containing linker protein 3)
- CLU (clusterin)
- CRB3 (crumbs cell polarity complex component 3)
- DAB2 (DAB adaptor protein 2)
- DAB2IP (DAB2 interacting protein)
- DCTN1 (dynactin subunit 1)
- DLL1 (delta like canonical Notch ligand 1)
- FLOT1 (flotillin 1)
- FNIP1 (folliculin interacting protein 1)
- FNIP2 (folliculin interacting protein 2)
- FRMPD4 (FERM and PDZ domain containing 4)
- GNL3L (G protein nucleolar 3 like)
- GPC3 (glypican 3)
- GPIHBP1 (glycosylphosphatidylinositol anchored high density lipoprotein binding protein 1)
- GPX1 (glutathione peroxidase 1)
- GSK3B (glycogen synthase kinase 3 beta)
- HAS3 (hyaluronan synthase 3)
- HRK (harakiri, BCL2 interacting protein)
- HYAL1 (hyaluronidase 1)
- ICE1 (interactor of little elongation complex ELL subunit 1)
- IGF1R (insulin like growth factor 1 receptor)
- IL1B (interleukin 1 beta)
- INSR (insulin receptor)
- LGALS3 (galectin 3)
- LRP1 (LDL receptor related protein 1)
- LRP4 (LDL receptor related protein 4)
- MMP1 (matrix metallopeptidase 1)
- MMP3 (matrix metallopeptidase 3)
- MPP7 (MAGUK p55 scaffold protein 7)
- MYLK3 (myosin light chain kinase 3)
- NEURL1 (neuralized E3 ubiquitin protein ligase 1)
- NEUROD2 (neuronal differentiation 2)
- NOX1 (NADPH oxidase 1)
- NRG1 (neuregulin 1)
- NRXN1 (neurexin 1)
- PARK7 (Parkinsonism associated deglycase)
- PLK1 (polo like kinase 1)
- PROM2 (prominin 2)
- PTPN23 (protein tyrosine phosphatase non-receptor type 23)
- RACK1 (receptor for activated C kinase 1)
- RAPGEF3 (Rap guanine nucleotide exchange factor 3)
- RB1 (RB transcriptional corepressor 1)
- RELN (reelin)
- RHOC (ras homolog family member C)
- RUNX1 (RUNX family transcription factor 1)
- S100A10 (S100 calcium binding protein A10)
- SH3GLB1 (SH3 domain containing GRB2 like, endophilin B1)
- SHANK3 (SH3 and multiple ankyrin repeat domains 3)
- SLC18A3 (solute carrier family 18 member A3)
- SLF1 (SMC5/6 complex localization factor 1)
- SLF2 (SMC5/6 complex localization factor 2)
- SMPD1 (sphingomyelin phosphodiesterase 1)
- SNCA (synuclein alpha)
- SPIDR (scaffold protein involved in DNA repair)
- SUMO1 (small ubiquitin like modifier 1)
- SYK (spleen associated tyrosine kinase)
- TAL1 (TAL bHLH transcription factor 1, erythroid differentiation factor)
- TFR2 (transferrin receptor 2)
- TFRC (transferrin receptor)
- TGFB1 (transforming growth factor beta 1)
- TGFB2 (transforming growth factor beta 2)
- TGFB3 (transforming growth factor beta 3)
- TGFBR1 (transforming growth factor beta receptor 1)
- TIRAP (TIR domain containing adaptor protein)
- TNF (tumor necrosis factor)
- TPPP (tubulin polymerization promoting protein)
- TRABD2A (TraB domain containing 2A)
- TRABD2B (TraB domain containing 2B)
- TREM2 (triggering receptor expressed on myeloid cells 2)
- VCP (valosin containing protein)
- VEGFA (vascular endothelial growth factor A)
